double-strand break repair
Candida dubliniensis CD36, Gene Ontology annotations

The repair of double-strand breaks in DNA via homologous and nonhomologous mechanisms to reform a continuous DNA helix.

Identifier: GO:0006302
Parent terms: is a DNA repair
Child terms with annotated genes: double-strand break repair via homologous recombination (12); DNA double-strand break processing (1); double-strand break repair via single-strand annealing (3); double-strand break repair involved in meiotic recombination (2)
Aspect: biological process
Evidence codes: IEA electronic annotation

Genes annotated directly: acts upstream of or within, IEA (5):
CD36_70070, SMC5, CD36_60470, RAD50, MRE11

Further genes annotated to more specific terms (11):
MMS21 RAD51 RAD10 RAD57 RAD1 CD36_05790 MCM6 CD36_40520 CD36_54400 MPH1 DLH1
